Organism: Homo sapiens
Source: Harmonizome dataset HMDB Metabolites of Enzymes
Set type: metabolite
Association: protein-metabolite associations by manual literature curation
Measurement: association by literature curation

Genes (34):
APOA1 APOA4 APOA5 APOB APOC3 APOE CD36 CEL CES1 CETP CPT1A CPT1B CPT2 DGAT1 DGAT2 LIPA LIPC LIPE LIPF LIPG LPL MGLL MOGAT1 MOGAT2 MOGAT3
MTTP P4HB PLB1 PNLIP PNLIPRP1 PNLIPRP2 PNPLA3 PNPLA4 SLC27A1

Gene list: TG(20:1(11Z)/20:4(8Z,11Z,14Z,17Z)/22:2(13Z,16Z))
Link: http://www.hmdb.ca/metabolites/HMDB50784
